Organism: Macaca mulatta
Source: Gene Ontology annotations
Aspect: molecular function
Evidence codes: IBA biological aspect of ancestor; IEA electronic annotation

Genes annotated directly (2):
- HAO1: enables, IBA; IEA
- HAO2: enables, IBA; IEA

GO term: (S)-2-hydroxy-acid oxidase activity
Catalysis of the reaction: (S)-2-hydroxy-acid + O2 = 2-oxo acid + H2O2.
Identifier: GO:0003973
Parent terms: is a oxidoreductase activity, acting on the CH-OH group of donors, oxygen as acceptor
